# adenosine biosynthetic process

Organism: Mus musculus
Source: Gene Ontology annotations
Aspect: biological process
Evidence codes: IEA electronic annotation; IMP mutant phenotype; ISO sequence orthology

The chemical reactions and pathways resulting in the formation of adenosine, adenine riboside, a ribonucleoside found widely distributed in cells of every type as the free nucleoside and in combination in nucleic acids and various nucleoside coenzymes.

Genes annotated directly (1):
- Nt5e (5' nucleotidase, ecto): acts upstream of or within, IMP (occurs in lung) PMID:16547283 | involved in, ISO; IEA

Identifier: GO:0046086
Synonyms: adenosine anabolism; adenosine biosynthesis; adenosine formation; adenosine synthesis
Parent terms: is a adenosine metabolic process; is a purine ribonucleoside biosynthetic process
